Malformations of cortical development_Superpanel
Homo sapiens, PanelApp Australia gene panels (green: diagnostic grade; amber: borderline; red: low evidence)

Parent terms: is a Neurology and neurodevelopmental disorders

Genes on the panel (154):
- ADGRG1: green, (biallelic; Polymicrogyria, bilateral frontoparietal, MIM#606854) PMID:16240336
- RXYLT1: green, (biallelic; Muscular dystrophy-dystroglycanopathy (congenital with brain and eye anomalies), type A, 10, MIM# 615041) PMID:23217329 PMID:23519211
- SMO: amber, (monoallelic; Curry-Jones syndrome, somatic mosaic MIM#601707) PMID:27236920 PMID:24859340
- MAP1B: green, (monoallelic; Intellectual disability; seizures) PMID:31317654 PMID:30150678
- TTL: amber, (biallelic; complex neurodevelopmental disorder MONDO:0100038)
- PIK3R2: green, (unknown)
- TSC1: green, (monoallelic; Tuberous sclerosis-1, 191100; Autosomal dominant Focal cortical dysplasia, type II, somatic, 607341) PMID:32917966
- NEDD4L: green, (monoallelic; Periventricular nodular heterotopia 7, MIM#	617201; polymicrogyria) PMID:27694961 PMID:28515470; (monoallelic; Periventricular nodular heterotopia 7, MIM# 617201) PMID:34087865 PMID:27694961
- TUBGCP4: red, (biallelic; Microcephaly and chorioretinopathy, autosomal recessive, 3 (MIM#616335)) PMID:25817018 PMID:32270730
- B3GALNT2: green, (biallelic; Muscular dystrophy-dystroglycanopathy (congenital with brain and eye anomalies, type A, 11, MIM# 615181) PMID:23453667
- B4GAT1: green, (biallelic; Muscular dystrophy-dystroglycanopathy (congenital with brain and eye anomalies), type A, 13 MIM# 615287) PMID:23359570 PMID:23877401
- PIDD1 (p53-induced death domain protein 1): green, (biallelic; Intellectual developmental disorder, autosomal recessive 75, with neuropsychiatric features and variant lissencephaly, MIM# 619827) PMID:28397838 PMID:29302074
- CEP83: red, (biallelic; Nephronophthisis 18, MIM# 615862) PMID:39219159
- TTC14 (tetratricopeptide repeat domain 14): red, (biallelic; Neurodevelopmental disorder, MONDO:0700092, TTC14-related) PMID:42572047
- SYNCRIP: amber, (monoallelic; SYNCRIP-related neurodevelopmental disorder) PMID:34157790 PMID:39487702
- PEX3: amber, (biallelic; Peroxisome biogenesis disorder 10A (Zellweger)	614882) PMID:21031596
- ARFGEF2: green, (biallelic; Periventricular heterotopia with microcephaly (MIM#608097)) PMID:25160555 PMID:26126837
- KIF5C (kinesin family member 5C): green, (monoallelic; Cortical dysplasia, complex, with other brain malformations 2, MIM# 615282) PMID:23603762 PMID:23033978
- OCLN: green, (unknown)
- AKT3: green, (monoallelic; Megalencephaly-polymicrogyria-polydactyly-hydrocephalus syndrome 2 (MIM#615937)) PMID:28969385; (monoallelic; Megalencephaly-polymicrogyria-polydactyly-hydrocephalus syndrome 2, MIM# 615937) PMID:22729224 PMID:22729223
- HSD17B4: green, (biallelic; D-bifunctional protein deficiency - MIM#261515) PMID:27790638 PMID:32904102
- RAB18 (RAB18, member RAS oncogene family): green, (biallelic; Warburg micro syndrome 3, MIM# 614222) PMID:21473985 PMID:23420520
- PEX2: amber, (biallelic; Peroxisome biogenesis disorder 5A (Zellweger) MIM#614866) PMID:21031596
- NDE1: green, (unknown); (biallelic; Microcephaly with lissencephaly and/or hydranencephaly, MONDO:0700116) PMID:30637988
- ACTG1: green, (monoallelic; Baraitser-Winter syndrome 2 (MIM#614583)) PMID:29671837 PMID:27240540
- EOMES: red, (biallelic; Microcephaly, MONDO:0001149, EOMES-related) PMID:17353897
- PEX14: amber, (biallelic; Peroxisome biogenesis disorder 8A (Zellweger) MIM#614876) PMID:21031596 PMID:18285423
- PI4KA: amber, (biallelic; Polymicrogyria, perisylvian, with cerebellar hypoplasia and arthrogryposis, MIM# 616531) PMID:25855803 PMID:34415322
- CTNNA2: green, (biallelic; Cortical dysplasia, complex, with other brain malformations 9, MIM#618174) PMID:30013181
- DEPDC5: green, (biallelic; Neurodevelopmental disorder, DEPDC5-related, MONDO:0700092) PMID:32848577; (monoallelic; Epilepsy, familial focal, with variable foci 1 (MIM#604364)) PMID:31444548
- NHEJ1: amber, (unknown; Severe combined immunodeficiency with microcephaly, growth retardation, and sensitivity to ionizing radiation (MIM# 611291)) PMID:17191205
- BRAF (B-Raf proto-oncogene, serine/threonine kinase): amber, (monoallelic; RASopathies; Focal cortical dysplasia) PMID:18039946 PMID:18039235
- TMTC3: green, (biallelic; Lissencephaly 8 (MIM#617255)) PMID:27773428 PMID:28973161 | red, (biallelic; Lissencephaly 8 (MIM#617255)) PMID:27773428 PMID:28973161
- CLASP1: red, (biallelic; neurodevelopmental disorder MONDO:0700092, CLASP1-related) PMID:39040917
- INTS8: red, (biallelic; Neurodevelopmental disorder with cerebellar hypoplasia and spasticity, MIM# 618572) PMID:28542170
- RHEB: amber, (other; Focal cortical dysplasia, MONDO:0019009, RHEB-related) PMID:41940182 PMID:35687047
- PEX11B: red, (biallelic; ?Peroxisome biogenesis disorder 14B	(MIM#614920)) PMID:22581968
- SHMT2: green, (biallelic; Neurodevelopmental disorder with cardiomyopathy, spasticity, and brain abnormalities (NEDCASB), MIM#619121; Congenital microcephaly) PMID:33015733
- GRIN1: green, (monoallelic; Neurodevelopmental disorder with or without hyperkinetic movements and seizures, autosomal dominant, MIM#	614254) PMID:29365063
- CAMSAP1: green, (biallelic; Cortical dysplasia, complex, with other brain malformations 12, MIM# 620316) PMID:36283405
- RAB3GAP1: green, (biallelic; Warburg micro syndrome 1, MIM# 600118) PMID:23420520
- ERMARD: red, (monoallelic; Periventricular nodular heterotopia 6, MIM#615544) PMID:24056535 PMID:27087860
- ARF1: green, (monoallelic; Periventricular nodular heterotopia 8, MIM#	618185) PMID:28868155
- CASP2: green, (biallelic; Intellectual developmental disorder, autosomal recessive 80, with variant lissencephaly, MIM# 620653)
- VLDLR: green, (biallelic; Cerebellar hypoplasia and mental retardation with or without quadrupedal locomotion 1 (MIM#224050)) PMID:16080122 PMID:18364738
- HNRNPK: green, (monoallelic; Au-Kline syndrome MIM#616580)
- BICD2: green, (monoallelic; Spinal muscular atrophy, lower extremity-predominant, 2B. MIM: 618291) PMID:28635954 PMID:32057122 | red, (biallelic; Neurodevelopmental disorder (MONDO#0700092), BICD2-related) PMID:35896821
- FKTN: green, (biallelic; Muscular dystrophy-dystroglycanopathy (congenital with brain and eye anomalies), type A, 4, MIM# 253800)
- SLC35A2: green, (x-linked; Mild malformation of cortical development with oligodendroglial hyperplasia in epilepsy (MOGHE))
- COL3A1: green, (biallelic; Polymicrogyria with or without vascular-type Ehlers-Danlos syndrome, MIM # 618343) PMID:28742248 PMID:19455184; (both monoallelic and biallelic; Polymicrogyria with or without vascular-type ehlers-danlos syndrome, MIM # 618343; Ehlers-Danlos syndrome, vascular type, MIM# 130050) PMID:28742248 PMID:19455184
- POMT1: green, (biallelic; Muscular dystrophy-dystroglycanopathy (congenital with brain and eye anomalies), type A, 1, MIM# 236670)
- ACTB: green, (monoallelic; Baraitser-Winter syndrome 1 (MIM#243310)) PMID:29671837 PMID:22366783
- MAN2C1: green, (biallelic; Congenital disorder of deglycosylation 2, MIM# 619775) PMID:35045343
- RTTN: green, (unknown)
- FLNA: green, (x-linked; Heterotopia, periventricular, 1 , MIM#300049) PMID:9883725 PMID:15668422
- CRNKL1: green, (monoallelic; Microcephaly, progressive, with simplified gyral pattern and cerebellar hypoplasia, MIM# 621436) PMID:40857589
- PEX19 (peroxisomal biogenesis factor 19): amber, (biallelic; Peroxisome biogenesis disorder 12A (Zellweger) MIM#614886) PMID:21031596
- NSDHL: amber, (x-linked; CK syndrome 300831) PMID:19377476 PMID:19842190
- CEP85L: green, (monoallelic; Lissencephaly, posterior predominant) PMID:32097630
- KIF2A: green, (monoallelic; Cortical dysplasia, complex, with other brain malformations 3, MIM# 615411) PMID:23603762 PMID:27896282
- BAIAP2: red, (monoallelic; Developmental and epileptic encephalopathy 120, MIM# 621468) PMID:41133935 PMID:38149472
- MCF2: red, (x-linked; Perisylvian polymicrogyria) PMID:31846234
- TUBA8: red, (biallelic; Cortical dysplasia, complex, with other brain malformations 8, MIM# 613180) PMID:19896110 PMID:31481326
- TMEM161B: green, (biallelic; Neurodevelopmental disorder, MONDO:0700092, TMEM161B-related) PMID:37486637 PMID:36669109
- MED25: amber, (biallelic; Basel-Vanagait-Smirin-Yosef syndrome, MIM# 616449) PMID:32324310 PMID:32816121
- OSGEP: green, (biallelic; Galloway-Mowat syndrome 3, MIM#617729)
- TUBGCP2: green, (biallelic; Lissencephaly; pachygyria) PMID:31630790
- DCHS1: green, (biallelic; Van Maldergem syndrome 1	(MIM#601390)) PMID:27262615 PMID:22473091; (biallelic; Van Maldergem syndrome 1, MIM# 601390) PMID:24056717 PMID:29046692
- PEX6: green, (biallelic; Peroxisome biogenesis disorder 4A (Zellweger) (MIM#614862)) PMID:21031596 PMID:9877282
- KIF26A: green, (biallelic; Cortical dysplasia, complex, with other brain malformations 11, MIM# 620156)
- PEX13: amber, (biallelic; Peroxisome biogenesis disorder 11A (Zellweger)	(MIM#614883)) PMID:21031596 PMID:19449432
- TUBB: green, (unknown); (monoallelic; Cortical dysplasia, complex, with other brain malformations 6, MIM# 615771) PMID:23246003 PMID:32085672
- PEX12: amber, (biallelic; Peroxisome biogenesis disorder 3A (Zellweger)	(MIM#614859)) PMID:21031596
- CRPPA: green, (biallelic; Muscular dystrophy-dystroglycanopathy (congenital with brain and eye anomalies), type A, 7, MIM# 614643) PMID:22522421 PMID:23217329
- SRPX2: red, (x-linked; Rolandic epilepsy, mental retardation, and speech dyspraxia, MIM# 300643) PMID:16497722 PMID:23933820
- RAB3GAP2: green, (biallelic; Warburg micro syndrome 2 614225) PMID:23420520 PMID:20967465
- EML1: green, (biallelic; Band heterotopia (MIM# 600348)) PMID:31710781
- PIK3CA: green, (unknown)
- TMX2: green, (biallelic; Neurodevelopmental disorder with microcephaly, cortical malformations, and spasticity MIM#618730) PMID:31735293 PMID:31586943 | amber, (biallelic; Neurodevelopmental disorder with microcephaly, cortical malformations, and spasticity MIM#618730) PMID:31735293 PMID:31586943
- CCND2 (cyclin D2): green, (monoallelic; Megalencephaly-polymicrogyria-polydactyly-hydrocephalus syndrome 3 MIM#615938) PMID:24705253
- ATP1A3: green, (monoallelic; ATP1A3-associated neurological disorder, MONDO:0700002)
- NPRL2: green, (monoallelic; Epilepsy, familial focal, with variable foci 2- MIM#617116) PMID:29281825 PMID:27173016
- CSMD1: green, (biallelic; complex neurodevelopmental disorder MONDO:0100038)
- COL18A1: green, (biallelic; Knobloch syndrome, type 1 MIM# 267750) PMID:25456301 PMID:19160445
- TUBG1 (tubulin gamma 1): green, (monoallelic; Cortical dysplasia, complex, with other brain malformations 4, MIM# 615412) PMID:23603762 PMID:31086189
- NPRL3: green, (monoallelic; Epilepsy, familial focal, with variable foci 3 (MIM#617118)) PMID:27173016 PMID:26285051
- ENO1: red, (monoallelic; Polymicrogyria, MONDO:0000087, ENO1-related) PMID:32488097
- KATNB1 (katanin regulatory subunit B1): green, (biallelic; Lissencephaly 6, with microcephaly, MIM#	616212) PMID:25521378 PMID:25521379
- AHI1: amber, (biallelic; Joubert syndrome 3, MIM# 608629) PMID:15467982
- MAPK8IP3: green, (monoallelic; Neurodevelopmental disorder with or without variable brain abnormalities OMIM# 605431) PMID:30612693
- DCX (doublecortin): green, (x-linked; Lissencephaly, X-linked, MIM# 300067; Subcortical laminal heterotopia, X-linked 300067) PMID:10915612 PMID:9489699
- PEX1: green, (biallelic; Peroxisome biogenesis disorder 1A (Zellweger)	(MIM#214100)) PMID:21031596
- MAST1: green, (monoallelic; Mega-corpus-callosum syndrome with cerebellar hypoplasia and cortical malformations, MIM# 618273) PMID:32818970 PMID:30449657
- POMT2: green, (biallelic; Muscular dystrophy-dystroglycanopathy (congenital with brain and eye anomalies), type A, 2, MIM# 613150)
- GPSM2: green, (biallelic; Chudley-McCullough syndrome MIM#604213) PMID:22578326
- COL4A1: green, (monoallelic; 1. Angiopathy, hereditary, with nephropathy, aneurysms, and muscle cramps, 611773 AD; 2. Brain small vessel disease with or without ocular anomalies, 175780, AD) PMID:23065703 PMID:31719132
- PEX10: amber, (biallelic; Peroxisome biogenesis disorder 6A (Zellweger)	(MIM#614870)) PMID:21031596
- LARGE1: green, (biallelic; Muscular dystrophy-dystroglycanopathy (congenital with brain and eye anomalies), type A, 6, MIM# 613154); (biallelic; Muscular dystrophy-dystroglycanopathy (congenital with brain and eye anomalies), type A, 6, MIM# 613154; Muscular dystrophy-dystroglycanopathy (congenital with )
- SCN3A: green, (monoallelic; Polymicrogyria; epileptic encephalopathy) PMID:30146301 PMID:29740860
- TSC2: green, (monoallelic; Tuberous sclerosis-2, MIM# 613254)
- LAMA2: green, (biallelic; Muscular dystrophy, congenital, merosin deficient or partially deficient, MIM# 607855) PMID:32827036; (biallelic; LAMA2-related muscular dystrophy; Muscular dystrophy, congenital, merosin deficient or partially deficient, MIM# 607855) PMID:20207543 PMID:18406646
- MFN2 (mitofusin 2): amber, (biallelic; Mitochondrial disease, MONDO:0044970, MFN2-related)
- CNTNAP2: green, (biallelic; Cortical dysplasia-focal epilepsy syndrome, MIM# 610042) PMID:16571880 PMID:19896112
- KIFBP: green, (biallelic; Goldberg-Shprintzen megacolon syndrome MIM#609460) PMID:23427148 PMID:15883926
- TUBB3: green, (monoallelic; Cortical dysplasia, complex, with other brain malformations 1, MIM# 614039) PMID:20829227 PMID:25059107
- TMEM216: red, (biallelic; Joubert syndrome 2 (MIM#608091)) PMID:20512146
- COL4A2: amber, (monoallelic; Brain small vessel disease 2, MIM#614483) PMID:30315939
- ASPM: green, (biallelic; Microcephaly 5, primary, autosomal recessive	(MIM#608716)) PMID:18452193 PMID:19332161
- TUBA1A: green, (unknown); (monoallelic; Lissencephaly 3, MIM#611603) PMID:30517687 PMID:20466733; (monoallelic)
- PAX6: amber, (monoallelic; ?Coloboma of optic nerve MIM# 120430; ?Coloboma, ocular MIM# 120200) PMID:12731001
- KAT6B: amber, (monoallelic; SBBYSS syndrome MIM #603736; Genitopatellar syndrome MIM #606170) PMID:32424177 PMID:23236640
- TUBB2B: green, (monoallelic; Cortical dysplasia, complex, with other brain malformations 7, MIM# 610031) PMID:19465910 PMID:22333901; (unknown)
- SHH: red, (monoallelic; Schizencephaly (MIM#269160)) PMID:19533790
- CRADD: green, (biallelic; Mental retardation, autosomal recessive 34, with variant lissencephaly, MIM# 614499) PMID:27773430
- STRADA: amber, (biallelic; Polyhydramnios, megalencephaly, and symptomatic epilepsy (MIM#611087)) PMID:28688840 PMID:17522105
- DYNC1H1: green, (unknown); (monoallelic; Mental retardation, autosomal dominant 13, MIM# 614563) PMID:23603762 PMID:29671837
- POMGNT1: green, (biallelic; Muscular dystrophy-dystroglycanopathy (congenital with brain and eye anomalies), type A, 3, MIM# 253280)
- ARX: green, (unknown); (x-linked; Lissencephaly, X-linked 2, MIM# 300215) PMID:14722918
- MACF1: green, (monoallelic; Lissencephaly 9 with complex brainstem malformation, MIM#	618325) PMID:30471716
- ATP1A2: green, (both monoallelic and biallelic; Fetal akinesia, respiratory insufficiency, microcephaly, polymicrogyria, and dysmorphic facies, MIM# 619602; Developmental and epileptic encephalopathy 98	, MIM) PMID:31608932 PMID:33880529
- TP73: green, (biallelic; Ciliary dyskinesia, primary, 47, and lissencephaly, MIM#619466; brain malformation) PMID:34077761
- TUBB2A: green, (monoallelic; Cortical dysplasia, complex, with other brain malformations 5, MIM# 615763) PMID:32571897
- LAMB1: green, (biallelic; Lissencephaly 5, MIM#	615191) PMID:23472759 PMID:25925986; (biallelic; Lissencephaly 5, MIM# 615191) PMID:23472759 PMID:25925986
- SIX3: red, (monoallelic) PMID:20157829
- FKRP: green, (biallelic; Muscular dystrophy-dystroglycanopathy (congenital with brain and eye anomalies), type A, 5, MIM# 613153)
- NFIA: green, (monoallelic; Brain malformations with or without urinary tract defects, MIM#613735) PMID:27081522 PMID:28452798
- WDR62: green, (biallelic; Microcephaly 2, primary, autosomal recessive, with or without cortical malformations, MIM# 604317; MONDO:0011435) PMID:20890279 PMID:20729831
- GRIN2B: green, (monoallelic; GRIN2B-related complex neurodevelopmental disorder MONDO:0700350; Developmental and epileptic encephalopathy 27 MIM#616139) PMID:28377535
- PEX5: amber, (biallelic; Peroxisome biogenesis disorder 2A (Zellweger) (MIM#214110)) PMID:21031596
- B3GNT2: red, (biallelic; Muscular dystrophy-dystroglycanopathy) PMID:23359570 PMID:23877401
- PEX16: amber, (biallelic; Peroxisome biogenesis disorder 8A (Zellweger) MIM#614876) PMID:21031596
- L1CAM: amber, (x-linked; L1CAM-related disease) PMID:9926316 PMID:27066571
- LAMC3: green, (biallelic; Cortical malformations, occipital, MIM#614115) PMID:21572413 PMID:34354730
- APC2: green, (biallelic; Cortical dysplasia, complex, with other brain malformations 10, MIM#618677) PMID:31585108
- PAFAH1B1: green, (monoallelic; Lissencephaly 1, MIM# 607432; Subcortical laminar heterotopia, MIM# 607432) PMID:11754098 PMID:18285425
- DENR: amber, (monoallelic; Neurodevelopmental disorder, MONDO:0700092, DENR-related) PMID:27239039
- PEX26: amber, (biallelic; Peroxisome biogenesis disorder 7A (Zellweger) MIM#614872) PMID:21031596
- FIG4 (FIG4 phosphoinositide 5-phosphatase): amber, (biallelic; Polymicrogyria with epilepsy MIM# 612691) PMID:18758830 PMID:24598713
- DAG1: red, (biallelic; Walker-Warburg syndrome associated with tectocerebellar dysraphia; Muscular dystrophy-dystroglycanopathy (congenital with brain and eye anomalies), type A, 9	(M) PMID:29337005; (biallelic; Muscular dystrophy-dystroglycanopathy (congenital with brain and eye anomalies), type A, 9 (MIM#616538)) PMID:24052401
- EMX2: red, (monoallelic; Schizencephaly MIM# 269160) PMID:8528262 PMID:9359037
- RAC3: green, (monoallelic; Neurodevelopmental disorder with structural brain anomalies and dysmorphic facies, MIM#618577) PMID:35851598
- RAC1: green, (monoallelic; Intellectual developmental disorder, autosomal dominant 48 MIM#617751) PMID:35139179
- POMGNT2: green, (biallelic; Muscular dystrophy-dystroglycanopathy (congenital with brain and eye anomalies, type A, 8, MIM# 614830)
- CDK5: green, (biallelic; Lissencephaly 7 with cerebellar hypoplasia, MIM#	616342) PMID:25560765 PMID:32273484
- ASTN1: green, (biallelic; Neurodevelopmental disorder (MONDO:0700092), ASTN1-related) PMID:29706646 PMID:41544630
- SRD5A3: red, (biallelic; Congenital disorder of glycosylation, type Iq (MIM#612379)) PMID:18271001 PMID:20637498
- RELN: green, (both monoallelic and biallelic; Lissencephaly 2 (Norman-Roberts type), MIM# 257320) PMID:10973257 PMID:29671837
- TCP1: green, (monoallelic; Intellectual developmental disorder with polymicrogyria and seizures, MIM# 621021) PMID:39480921
- PTEN: green, (monoallelic; Cowden syndrome 1 158350; Lhermitte-Duclos syndrome 158350) PMID:32162846; (monoallelic; Macrocephaly/autism syndrome, MIM# 605309) PMID:32959437
- FAT4: amber, (biallelic; Van Maldergem syndrome 2, MIM# 615546) PMID:22473091 PMID:24056717
- GMPPB: amber, (biallelic; Muscular dystrophy-dystroglycanopathy (congenital with brain and eye anomalies), type A, 14 (MIM# 615350); Muscular dystrophy-dystroglycanopathy (congenital wit) PMID:23768512 PMID:30257713
- MTOR (mechanistic target of rapamycin kinase): green, (monoallelic; Smith-Kingsmore syndrome, MIM# 616638) PMID:28892148
- SNAP29: green, (biallelic; Cerebral dysgenesis, neuropathy, ichthyosis, and palmoplantar keratoderma syndrome (MIM#609528)) PMID:29051910 PMID:21073448
- CSNK2A1: amber, (monoallelic; Okur-Chung neurodevelopmental syndrome	(MIM#617062)) PMID:27048600 PMID:29240241
